# Amrinone CTD 00005395

Organism: Homo sapiens
Source: Enrichr library DSigDB
Set type: genes related to a drug: targets, kinase assay hits, perturbation signatures and literature links
Resource: http://tanlab.ucdenver.edu/DSigDB/DSigDBv1.0/

Genes (28):
- ABHD5 (abhydrolase domain containing 5, lysophosphatidic acid acyltransferase)
- ALDH1A1 (aldehyde dehydrogenase 1 family member A1)
- ALOX15 (arachidonate 15-lipoxygenase)
- CYP1A2 (cytochrome P450 family 1 subfamily A member 2)
- CYP2C19 (cytochrome P450 family 2 subfamily C member 19)
- CYP3A4 (cytochrome P450 family 3 subfamily A member 4)
- DLD (dihydrolipoamide dehydrogenase)
- EHMT2 (euchromatic histone lysine methyltransferase 2)
- GAPDH (glyceraldehyde-3-phosphate dehydrogenase)
- GSTO1 (glutathione S-transferase omega 1)
- HIF1A (hypoxia inducible factor 1 subunit alpha)
- HSD17B10 (hydroxysteroid 17-beta dehydrogenase 10)
- IL1B (interleukin 1 beta)
- KDM4E (lysine demethylase 4E)
- MAPT (microtubule associated protein tau)
- MPI (mannose phosphate isomerase)
- PLIN1 (perilipin 1)
- PLIN5 (perilipin 5)
- PLK1 (polo like kinase 1)
- POLI (DNA polymerase iota)
- PRMT1 (protein arginine methyltransferase 1)
- S100A4 (S100 calcium binding protein A4)
- TDP1 (tyrosyl-DNA phosphodiesterase 1)
- THRB (thyroid hormone receptor beta)
- TNF (tumor necrosis factor)
- USP1 (ubiquitin specific peptidase 1)
- VCP (valosin containing protein)
- VDR (vitamin D receptor)
